Disease: visceral heterotaxy 7
Species: Homo sapiens
Database: Rat Genome Database disease ontology annotations
Description: A visceral heterotaxy that is characterized by complex congenital heart malformations and/or situs inversus and caused by defects in the normal left-right asymmetric positioning of internal organs and that has material basis in homozygous or compound heterozygous mutation in the MMP21 gene on chromosome 10q26.
Identifier: DOID:0051021
Synonyms: HTX7; Visceral Heterotaxy 7, Autosomal
Parent terms: is a autosomal recessive disease; is a Visceroatrial Heterotaxy, Autosomal Recessive
Evidence codes: IAGP association of genotype and phenotype

Genes annotated directly (1):
- MMP21 (matrix metallopeptidase 21): IAGP from ClinVar; IAGP from OMIM; IAGP from ClinVar PMID:24033266; 2 more
